Premenstrual syndrome
Homo sapiens, DisGeNET, all sources

UMLS: C0033046
Class: Disease or Syndrome

Score 0.1 to 0.3 (1):
SHANK3

Score below 0.1, mostly text-mined (20):
- IL10 (interleukin 10)
- PRB1 (proline rich protein BstNI subfamily 1)
- CETN1 (centrin 1)
- CRP (C-reactive protein)
- CSF2 (colony stimulating factor 2)
- DPYSL2 (dihydropyrimidinase like 2)
- GRM5 (glutamate metabotropic receptor 5)
- HP (haptoglobin)
- HTR2A (5-hydroxytryptamine receptor 2A)
- IGF1 (insulin like growth factor 1)
- IL1RAP (interleukin 1 receptor accessory protein)
- IL6 (interleukin 6)
- CXCL8 (C-X-C motif chemokine ligand 8)
- LAMC2 (laminin subunit gamma 2)
- LEP (leptin)
- MCL1 (MCL1 apoptosis regulator, BCL2 family member)
- PSD (pleckstrin and Sec7 domain containing)
- TNF (tumor necrosis factor)
- SDF4 (stromal cell derived factor 4)
- PNPLA3 (patatin like domain 3, 1-acylglycerol-3-phosphate O-acyltransferase)
